# Transient-amplifying(TA) cell, Ileum

Organism: Homo sapiens
Source: CellMarker 2.0
Tissue: Ileum
Condition: normal

Marker genes (2):
- CCL2 (C-C motif chemokine ligand 2): experiment (PMID 34309190)
- OLFM4 (olfactomedin 4): experiment (PMID 34309190)

Papers: Single-cell transcriptomics reveals immune response of intestinal cell types to viral infection. Molecular systems biology 2021 (PMID 34309190)
